Disease: centronuclear myopathy 1
Species: Rattus norvegicus
Database: Rat Genome Database disease ontology annotations
Description: An autosomal dominant centronuclear myopathy characterized by slowly progressive muscle wasting and weakness involving mainly the limb girdle, trunk, and neck muscles that has material basis in heterozygous mutation in DNM2 on 19p13.2.
Identifier: DOID:0111223
Synonyms: centronuclear myopathy, dominant; CNM1; MTMR14-RELATED CONDITION
Parent terms: is a autosomal dominant centronuclear myopathy; is a congenital structural myopathy
Evidence codes: ISO sequence orthology

Genes annotated directly (4):
- Myf6 (myogenic factor 6): ISO from ClinVar PMID:25741868
- Ttn (titin): ISO from ClinVar PMID:25589632
- Mtmr14 (myotubularin related protein 14): ISO from OMIM; ISO from ClinVar PMID:28492532
- Dnm2 (dynamin 2): ISO from OMIM; ISO from ClinVar PMID:18414213
